Organism: Mus musculus
Source: MSigDB 2026.2.Mm, GO molecular function

Members (307):
5730507C01Rik, Aebp1, Arx, Ascl1, Ascl2, Ascl3, Ascl4, Ascl5, Atf3, Atf7, Bach1, Bach2, Batf3, Bcl11a, Bcl6, Bcl6b, Bhlhe40, Bhlhe41, Cc2d1a, Cc2d1b, Cdx2, Cebpb, Creb3l1, Crem, Ctcf,
Cux2, Dach1, Deaf1, Dlx4, Dmbx1, E2f6, E2f7, E2f8, E4f1, Elk3, En1, Eno1, Eomes, Esrra, Esx1, Ets2, Etv3, Etv6, Ferd3l, Fezf1, Fezf2, Foxa2, Foxd3, Foxg1, Foxk1,
Foxk2, Foxo1, Foxo3, Foxp1, Foxp2, Foxp3, Foxp4, Foxq1, Foxr1, Foxs1, Gata3, Gfi1, Gli3, Glis1, Glis2, Glis3, Gm21411, Gsc, Gtf2ird1, Gzf1, Hand1, Hbp1, Hdac5, Hdgf, Helt,
Hes1, Hes2, Hes3, Hes5, Hes6, Hes7, Hesx1, Hey1, Hey2, Heyl, Hhex, Hic1, Hif1a, Hinfp, Hmx1, Hoxa2, Hoxb13, Hoxb8, Hoxd9, Hsf1, Hsf5, Ikzf5, Insm1, Insm2, Irf8,
Irx1, Irx2, Irx3, Irx6, Isx, Jdp2, Jun, Kcnip3, Klf12, Klf16, Klf17, Klf3, Klf8, Lef1, Lrrfip1, Mafk, Max, Mkx, Mlx, Mlxipl, Mnt, Mnx1, Msc, Msx1, Msx2,
Mxd1, Mxd3, Mxd4, Mxi1, Myc, Myef2, Mynn, Mypop, Myt1l, Mzf1, Nacc2, Nanog, Neurog3, Nfatc1, Nfatc2, Nfatc3, Nfatc4, Nfe2l1, Nfe2l3, Nfil3, Nfkb1, Nfx1, Nkx3-2, Nkx6-1, Nkx6-2,
Nkx6-3, Nr1d1, Nr1d2, Nr2c1, Nr2e1, Nr2f1, Nr2f2, Nr2f6, Nr3c1, Nr6a1, Osr2, Otp, Ovol1, Ovol2, Patz1, Pax4, Pax6, Pitx2, Pou3f1, Pou4f1, Pou4f2, Pou5f1, Pou6f1, Ppara, Ppard,
Pparg, Prdm1, Prdm12, Prdm14, Prdm16, Prdm2, Prdm5, Prop1, Prox1, Prrx1, Pura, Purb, Rara, Rela, Rest, Rorc, Samd11, Samd7, Satb1, Satb2, Scrt1, Shox2, Ski, Skil, Smad3,
Smad5, Snai1, Snai2, Snai3, Sox13, Sox30, Sox6, Sp2, Sp3, Sp5, Spi1, Srebf2, Stat6, Tbx15, Tbx18, Tbx2, Tbx21, Tbx3, Tbx6, Tcf21, Tcf3, Tcf7, Tcf7l2, Tcfl5, Tfap2a,
Tfap2c, Tfcp2l1, Tfec, Tgif1, Tgif2, Thap1, Thap11, Trp53, Trps1, Twist1, Vax1, Vax2, Vsx2, Ylpm1, Yy1, Zbed6, Zbtb1, Zbtb10, Zbtb12, Zbtb14, Zbtb16, Zbtb2, Zbtb20, Zbtb21, Zbtb24,
Zbtb25, Zbtb32, Zbtb33, Zbtb34, Zbtb4, Zbtb45, Zbtb46, Zbtb49, Zbtb5, Zbtb6, Zbtb7a, Zbtb7b, Zbtb8a, Zc3h4, Zc3h6, Zc3h8, Zeb1, Zeb2, Zfhx3, Zfp1006, Zfp112, Zfp13, Zfp131, Zfp148, Zfp202,
Zfp217, Zfp219, Zfp239, Zfp263, Zfp273, Zfp281, Zfp3, Zfp354c, Zfp382, Zfp418, Zfp512b, Zfp523, Zfp536, Zfp558, Zfp57, Zfp652, Zfp668, Zfp688, Zfp692, Zfp708, Zfp729a, Zfp738, Zfp746, Zfp750, Zfp800,
Zfp9, Zfp90, Zfp92, Zfp978, Zfp993, Zgpat, Zkscan3

Set: GOMF_DNA_BINDING_TRANSCRIPTION_REPRESSOR_ACTIVITY
DNA-binding transcription repressor activity
Exact source: GO:0001217
